# cholestasis

Organism: Homo sapiens
Source: Harmonizome dataset GeneRIF Biological Term Annotations
Set type: biological term
Association: gene-biological term associations from literature-supported statements describing functions of genes
Measurement: association by literature curation

Genes (76):
SLC23A2 SLC1A2 SLC22A1 MYC HIF1A ABCC4 SLCO1B3 MME TNFRSF10B HAMP MYO5B ESR2 ERP29 MAPK9 ABCB4 CD14 ITGAV TP53 GABRA2 ACTG2 SLCO1A2 SLC25A13 BLVRA NR1H4 F2R
EDN1 SLC51A F3 IL6 IL18 MAX SHBG ATP8B1 HLA-E MAPK1 ITGB6 ABCC3 HLA-DQB1 HSD3B7 ABCD4 MNT NR1I3 TAC1 SLC22A3 RXRA SOCS3 ABCC2 OLR1 JAG1 HSD11B2
MPO HLA-G CRH PRDX6 ABCB11 HLA-DRB1 TNF VPS33B SLC23A1 AHSG STAT3 NR1I2 SP1 HLA-DQA1 FGF19 IL12B CP SLCO1B1 CCND1 ESR1 GPBAR1 NR1H3 SLC10A2 G6PD SLC51B
SERPINA1
